MP_DILATED_HEART_RIGHT_VENTRICLE
Mus musculus, MSigDB 2026.2.Mm, Mammalian Phenotype Ontology

the luminal space of the lower right chamber of the heart is increased in volume or area, usually with an increase in contained fluid

Exact source: MP:0002754

Members (44):
- Opa3 (optic atrophy 3)
- Edn1 (endothelin 1)
- Mospd3 (motile sperm domain containing 3)
- Hmox1 (heme oxygenase 1)
- Rxra (retinoid X receptor alpha)
- Adra2b (adrenergic receptor, alpha 2b)
- Atp2a2 (ATPase, Ca++ transporting, cardiac muscle, slow twitch 2)
- Pnpla2 (patatin-like phospholipase domain containing 2)
- Gab1 (growth factor receptor bound protein 2-associated protein 1)
- Baz1b (bromodomain adjacent to zinc finger domain, 1B)
- Sod2 (superoxide dismutase 2, mitochondrial)
- Ntrk3 (neurotrophic tyrosine kinase, receptor, type 3)
- Slco2a1 (solute carrier organic anion transporter family, member 2a1)
- Fbln5 (fibulin 5)
- Ngf (nerve growth factor)
- Ntf3 (neurotrophin 3)
- Cav1 (caveolin 1, caveolae protein)
- Pdlim3 (PDZ and LIM domain 3)
- Ldb3 (LIM domain binding 3)
- Pdgfrb (platelet derived growth factor receptor, beta polypeptide)
- Lmna (lamin A)
- Adam19 (ADAM metallopeptidase domain 19)
- Igf2r (insulin-like growth factor 2 receptor)
- Fgf9 (fibroblast growth factor 9)
- Ssr1 (signal sequence receptor, alpha)
- Fkbp1a (FK506 binding protein 1a)
- Zmpste24 (zinc metallopeptidase, STE24)
- Tgfb2 (transforming growth factor, beta 2)
- Nkx2-5 (NK2 homeobox 5)
- Pikfyve (phosphoinositide kinase, FYVE type zinc finger containing)
- Crk (Crk proto-oncogene, adaptor protein)
- Des (desmin)
- Pdgfb (platelet derived growth factor subunit B)
- Fbn1 (fibrillin 1)
- Ppp1r13l (protein phosphatase 1, regulatory subunit 13 like)
- Myoz2 (myozenin 2)
- Npr1 (natriuretic peptide receptor 1)
- Pax3 (paired box 3)
- Gaa (glucosidase, alpha, acid)
- Hey2 (hairy/enhancer-of-split related with YRPW motif 2)
- Hbegf (heparin-binding EGF-like growth factor)
- Ackr3 (atypical chemokine receptor 3)
- Plce1 (phospholipase C, epsilon 1)
- Mef2a (myocyte enhancer factor 2A)
